microRNA set: positive regulation of ERAD pathway (GO:1904294)
Species: Mus musculus
Database: miEAA, GO Annotations indirect mature

microRNAs (22):
mmu-let-7b-5p, mmu-miR-128-3p, mmu-miR-129-5p, mmu-miR-17-5p, mmu-miR-188-3p, mmu-miR-1960, mmu-miR-217-5p, mmu-miR-218-5p, mmu-miR-223-3p, mmu-miR-3057-3p, mmu-miR-329-3p, mmu-miR-340-5p, mmu-miR-362-3p, mmu-miR-466f-3p, mmu-miR-466i-3p, mmu-miR-466m-3p, mmu-miR-466o-3p, mmu-miR-5104, mmu-miR-5113, mmu-miR-590-3p, mmu-miR-669n, mmu-miR-871-5p
